GO0046541 saliva secretion
Mus musculus, miEAA, miRWalk GO mature

microRNAs (2):
- mmu-miR-541-5p
- mmu-miR-96-5p
